GO term: negative regulation of glomerular filtration
Species: Bos taurus
Database: Gene Ontology annotations
Description: Any process that stops, prevents, or reduces the frequency, rate or extent of glomerular filtration. Glomerular filtration is the process whereby blood is filtered by the glomerulus into the renal tubule.
Identifier: GO:0003105
Parent terms: is a regulation of glomerular filtration; is a negative regulation of multicellular organismal process
Regulates: negatively regulates glomerular filtration
Aspect: biological process
Evidence codes: ISS sequence or structural similarity

Genes annotated directly (1):
- F2R (coagulation factor II thrombin receptor): involved in, ISS
